Transcription factor: POU3F3 (POU class 3 homeobox 3)
Species: Homo sapiens
Database: ChEA3 tissue library, lymphatic
Content: genes co-expressed with the factor in samples of this tissue

Co-expressed genes (300):
RP11-703I16.3, RP11-768G7.1, PNLIP, RP11-240G22.1, WIF1, LDHAL6DP, FOXG1, BCKDHB, SHISA3, AC131056.6, IGHV3-15, IZUMO4, ATP5MC1P1, CXXC4, CBLN2, KISS1R, HNRNPKP5, BCAT2, RP11-510M2.8, PDCL2, CCDC73, POU4F1, PLEKHG7, GRIA4, COXFA4P2,
MRPS18CP4, ZDHHC21, IL19, RP11-437B10.1, RP11-11N6.1, CDHR3, RPL23AP33, CCNB1IP1, IGKV1D-39, BTBD7P2, NPAS1, RP11-79D8.2, PLPP4, TRIM64B, RP11-489C13.1, FDCSP, ISL2, MTUS2, MRPL20P1, RNF144B, RWDD3, BBC3, PCDHA8, RP11-1094M14.1, RPL39P38,
IGKV1-22, GPR42, RP11-643G16.3, RASSF6, RP11-748L13.2, AZGP1P1, ASCL4, GS1-410F4.5, MSTN, CACNA1D, PNMA5, SGPP1, ERICH2, RP11-856M7.8, RP11-536C10.19, AC016700.6, PHTF2, RP11-147I3.1, POU3F2, BTBD17, PCDHA7, NPM1P10, RP3-395C13.1, Z98941.1, IGSF11,
POU2F3, PCDHA13, RP11-108K14.8, RP11-974F13.1, RP4-604G5.3, CRYM, ATP5MGP6, UGCG, RP11-176H8.3, RBM26, CD1D, IFI27L2, RP11-513D4.1, PSG9, TMBIM7P, RP11-249C24.12, RP11-487E1.2, TKTL2, HEPACAM2, TRHR, IGKV2D-23, RPS28P7, PCP2, AC104534.3, ZNG1F,
IGKV2-23, ENO3, AP002414.1, TBCAP3, CEACAMP10, MIOX, TTC32, ZNF781, CHN2, EED, DAAM1, GS1-304P7.1, OR8B5P, SUCO, PSG6, LANCL2, DLX4, MAPK11, RP11-46B11.2, CCDC50, C9orf40, MSH4, PSG1, SRRM3, VN1R46P,
RP5-1047A19.6, CYB5R2, RP5-1147A1.2, PIM3, NAPSB, MRPL1, CORO1B, RP11-15E18.3, CEACAMP11, H2AZ2, MNDA, COX20, RP11-211A18.2, KRTAP5-14P, RP11-681H10.1, CHEK2P2, RP4-668E10.3, OR4R3P, RPL39P33, ZMAT4, RP1-159A19.3, AC104057.1, RP1-228P16.1, RHOXF1, MTATP6P26,
BRIX1, RP11-501C14.7, RP4-635E18.9, IRX2, ELAVL3, AVIL, CCER2, SOX1, RP1-99E18.2, RPS24, POU1F1, CTD-2517O10.5, KIAA0319, RPH3A, CDK5R2, FOXB2, MTCO3P43, RP11-560B16.5, ASIC4, YWHAEP3, RAX, CNPY1, SNRPD2P1, ADAM11, RP11-580P21.1,
PCDHB18P, RP11-301G23.1, UNCX, DPP10, SHISAL2B, GPR137C, CNTNAP3P2, SEMA3E, ACRV1, CUL4AP1, KCNJ18, CTC-575C13.4, ATOH1, REXO1L6P, DYNLL1P1, RP11-25J3.2, AL357140.1, VN1R69P, AKIRIN1P1, RP11-272P10.3, YPEL5P3, FAM166AP2, RP11-311D14.1, RP11-447H19.2, AC004022.8,
C2orf69P3, GRXCR1, RP11-321E2.7, RP11-551G24.3, AC136352.2, SOD2P1, LUZP4, SAGE2P, YBX1P1, UBE2V1P11, NEUROD4, POU4F2, RP11-321E2.9, MTND1P35, SALL3, RPS3AP39, CRIPTOP2, OR4C13, RP3-481A17.1, AL356806.3, RP11-321E2.8, KCND2, ADAM24P, RP1-203P18.1, MTND5P8,
USH2A, AK4P6, ZNF859P, OR4D9, MTCO1P21, HMGB1P46, CEACAMP6, SGO1P1, AC092568.1, PSAPL1, KCTD9P3, C18orf63, RP11-713C19.2, ADCYAP1, AC104131.1, CBLL2, OR7C1, RP11-656G20.1, OSBPL9P2, RP11-160C18.2, RP11-568G20.2, BARHL1, XPOTP1, RP5-837M10.1, PAICSP4,
MTX2, RP1-136J15.5, DNAH8, FAM90A17, MTND3P22, VTI1BP4, SHC1P1, WRNIP1, AP000361.2, EZH2P1, RPL18AP15, RAC1P4, ATRNL1, PTTG3P, RP11-20I20.1, SKA2P1, TFAP2B, GAPDHP24, TCP10L3, PYDC2, RP11-552O4.2, RP11-666O2.4, CICP9, VN1R90P, ZNF536,
SEZ6L, ZNF479, INSM1, SPMAP2, RP11-249L21.4, RP11-65E22.2, KRT36, SLITRK1, AC000095.9, TPI1P1, PCLO, CLK2P1, SLC31A1P1, AC009948.7, SLC39A10, KRT18P20, RP4-792G4.3, MSI1, RP11-697H10.1, THAP12P1, RBFOX1, AC016734.2, BCRP7, BRAFP1, HNRNPH1P3
